# branching involved in ureteric bud morphogenesis

Organism: Rattus norvegicus
Source: Gene Ontology annotations
Aspect: biological process
Evidence codes: IEA electronic annotation; IMP mutant phenotype; ISO sequence orthology; ISS sequence or structural similarity

The process in which the branching structure of the ureteric bud is generated and organized. The ureteric bud is an epithelial tube that grows out from the metanephric duct. The bud elongates and branches to give rise to the ureter and kidney collecting tubules.

Genes annotated directly (16):
- Pax2 (paired box 2): acts upstream of or within, ISO | involved in, ISO
- Shh (sonic hedgehog signaling molecule): acts upstream of or within, ISO | involved in, ISS
- Dchs2 (dachsous cadherin-related 2): involved in, IEA
- Tcf21 (transcription factor 21): acts upstream of or within, ISO | involved in, ISS
- Tmem59l (transmembrane protein 59-like): involved in, ISO
- Cited1 (Cbp/p300 interacting transactivator with ED-rich tail 1): involved in, IMP PMID:15843474
- Bmp4 (bone morphogenetic protein 4): acts upstream of or within, ISO | involved in, ISS; ISO
- Dchs1 (dachsous cadherin-related 1): acts upstream of or within, ISO | involved in, IEA
- Gdnf (glial cell derived neurotrophic factor): acts upstream of or within, ISO | involved in, ISS; ISO
- Myc (MYC proto-oncogene, bHLH transcription factor): involved in, ISS; ISO
- Sall1 (spalt-like transcription factor 1): involved in, ISO
- Fgf2 (fibroblast growth factor 2): involved in, ISS; IEA; ISO
- Wt1 (WT1 transcription factor): involved in, ISS; ISO
- Fat4 (FAT atypical cadherin 4): acts upstream of or within, ISO | involved in, IEA
- Pax8 (paired box 8): involved in, ISO
- Timeless (timeless circadian regulator): acts upstream of or within, IMP PMID:10963667 | involved in, IMP PMID:10963667

Genes annotated directly: acts upstream of or within, ISO (31):
Greb1l Gli3 Ilk Cd44 Npnt Eya1 Adamts16 Gpc3 Smad4 Hoxd11 Pgf Lama5 Fgf8 Dspp Ctnnb1 Dlg1 Six1 Wnt9b Ctnnbip1 Gzf1 Hoxa11 Wnt4 Pbx1 Foxd1 Bcl2
Wnt1 Ptch1 Bmp2 Agt Wnt6 Pspn

Genes annotated directly: involved in, IEA; ISO (4):
- Hs3st3a1 (heparan sulfate-glucosamine 3-sulfotransferase 3A1)
- Hs3st3b1 (heparan sulfate-glucosamine 3-sulfotransferase 3B1)
- Lhx1 (LIM homeobox 1)
- Sox9 (SRY-box transcription factor 9)

Shown not to apply (3):
- Agt : acts upstream of or within, ISO
- Cited1 : involved in, ISO
- Cited2 (Cbp/p300 interacting transactivator with ED-rich tail 2): involved in, ISO

Further genes annotated to more specific terms (1):
Fgf1

Identifier: GO:0001658
Synonyms: ureteric bud branching
Parent terms: is a branching morphogenesis of an epithelial tube; part of ureteric bud morphogenesis
Child terms with annotated genes: dichotomous subdivision of terminal units involved in ureteric bud branching (1); branch elongation involved in ureteric bud branching (1)
